superficial stratum of DG
Mus musculus (genes given as human orthologs), Harmonizome dataset Allen Brain Atlas Adult Mouse Brain Tissue Gene Expression Profiles

Set type: tissue
Association: gene-tissue associations by differential expression of gene across tissues
Measurement: gene expression by in situ hybridization

High expression (713):
PSMC3 TFIP11 CAMKK1 RPL22 SNRNP40 PCDH20 EIF3E PCGF6 IL1R1 BTBD3 ELK1 DHX33 TASOR CDH9 AUTS2 EHD3 SLC39A6 SH3GL1 TDO2 ANXA11 RLF RPL7 TNRC6C PPFIA2 EPHA7
CPOX HNRNPAB ORAI2 QRICH1 IPPK WASF1 RFX3 MMD2 CRLF1 EDEM2 KCNJ6 LCT GLIS3 COX20 PIP5K1B KCTD4 HEBP1 IL1RAP RNF19A SPNS2 CHTF8 MFAP3 RBM15 KBTBD7 AGO1
DSP PAQR9 CLOCK YIPF1 PRDM5 ROGDI MAP3K4 CLSTN2 MIB1 GMPPA LRRTM4 NCOR1 TLE1 GALNT17 PGBD5 DOCK10 NSD3 SORBS1 GSE1 C21orf91 FOXK1 MRTFA SIPA1L3 NUP188 C2CD5
CYTH1 BTBD9 AKT3 CYS1 RPS15A VPS13C CBLB TNIK IQGAP2 C1QL2 NMT1 SMOC2 KCNG3 PSME3 TNR SMAD3 SLTM PROX1 CCDC85A GRIN2A NTNG2 MTMR12 NFIB CDK14 ISLR2
AK5 TNKS2 RRAS2 SPATA2 VCF1 KLF13 MINDY3 PLEKHA2 GGA1 EIF4A1 PPP1R1A SKIC8 CARMIL1 FAT4 NHSL1 FYN LRATD1 RASAL2 NOP58 ZFPM2 ACTR3 SIRAL2 CPSF6 HDAC1 TNFRSF25
ABI1 EIF4E3 GNG10 NCOR2 CDK12 MTMR1 NR3C2 LYST FHIP1A SYNCRIP CLVS2 PITPNM2 RHOB CTTN SLC26A4 CERS6 CUL9 ELFN2 LINGO2 FBXO34 TRPC6 DGKH PORCN PABPC1 MAPK3
SLC4A7 FAM135B RNF114 EDC4 RPS10 MAP3K2 MSL2 KCTD13 ELP2 MPV17 LGI1 CCBE1 CFP DAPK1 PLPPR4 TELO2 FAM220A FBXO41 KAT7 EHD1 DPH1 CAMK2B TCP11L2 MATR3 TSC2
COG4 SH3BP5 RAB3IP NBEA ARHGAP39 ZHX2 ARHGEF25 UNC5A JPH1 CDC23 SLC7A14 NAA40 SLC35F3 AHCYL2 MTA2 CACNG8 SEMA5A SDCBP BMS1 SNTB2 RACK1 STX6 PYGO1 UBE2E2 ZNF646
HAUS5 CSTF2T RAB8B RBM22 KDM7A NAA35 MYCL MTFR1L ZFP90 FBXW11 KIFBP AMER3 ERC2 RAB11FIP2 GABRB3 GPD1 RIPOR1 ITGA7 STIM2 CNKSR2 TADA1 ST7 PIK3R2 CIITA ACAP2
NCOA1 SAFB2 TFF1 NT5C1A SLC44A5 GPC4 CTDSP2 ZSWIM8 XPR1 DERL1 CTDNEP1 ABHD17C CRISPLD1 SERBP1 KCTD6 ARRB2 SCN3B EPHA4 RAPGEF5 CYP7B1 SRSF10 RASL10A STOX2 RETREG2 PLEKHG5
RNF4 ADAMTS17 ABCE1 CACNA1H CERS1 RAP2A DAGLA RPS14 PIM2 SEC23IP NME7 SMARCAD1 XRN1 SF3B3 TRIM44 SP3 RNF10 HTR4 TOMM34 OGA WNT7B RALGAPA2 CADM2 CNNM1 ZMYND11
SNTG1 FYCO1 WDR13 ABR PRR29 RCHY1 RBM12B RPS17 MED25 NSUN7 FAM163B PTPRA PCDH19 TAB2 SHISA6 MTG2 ZKSCAN1 GLO1 TOR2A SOWAHA PPP6R3 PAPOLG LRFN2 NET1 ST6GALNAC3
FLAD1 SLC36A2 SEC11A IP6K1 MED13 DSCAML1 SYNPR ABI2 CNBP DARS1 KPNA4 PIP5K1A SFSWAP FAAH SPINK8 MTDH ZBTB16 MPDZ MMP16 FAM216A DLG4 RBM10 RAPGEF2 SLC25A51 MAP2K1
IFT20 STXBP6 SLIT3 CBX6 POLR2A CDC42SE2 ARSB NR4A3 CAMTA2 RHOT2 LRP1B ARPC2 ZNF189 PPP1R10 DDHD2 GPC2 RPRD1A ACVR1 PDCD4 FAM32A MRPL11 MAS1 STAG1 NTF3 PCMTD2
TMED9 LIN7C TTC13 SUZ12 ECHDC2 PSMA1 MAPK7 ZEB2 TRIT1 TRRAP UPF1 TIA1 LRRN2 GGT7 SENP3 PER3 TAFA2 SPIN1 TAOK1 POLG CBFB CDC26 POMGNT1 DLG3 TYK2
GFOD1 TUBGCP2 SREK1 EGLN1 SLC66A2 ZSWIM4 WDR26 KLHL3 CXCL12 H2BC4 HCFC2 ATP13A1 ELMO2 SGSM2 NADK HNRNPK NOCT ATP13A3 SBF1 NSMF PABPC5 CTSA ZRANB1 WDR19 CRTC1
FOXO1 MCM6 PPP1CB KCTD12 RPL11 DAB1 SYT17 SYT14 PDE4DIP CSTF1 TOR1A RAMP1 MAZ TENT4A IQCC GABRA5 MAP3K12 NGF PCNX1 DYRK1B TTC5 SHPRH DCC ZBTB20 UBE2B
RANBP6 MARK2 GTF2A1 NLGN3 MICAL2 TIMM13 ARL15 ZNF148 KSR1 SPTBN1 PRDM2 BTAF1 NVL SRSF6 CSNK1G1 TIPE3 GPD2 YTHDF1 MED12L ZNF292 KPTN KIF1C MICALL1 ZNF106 DIMT1
B9D2 ZNF277 PHF14 KMT2C ORC6 EID1 ETF1 ZNF668 ADCY1 OTUB2 ARFGEF3 B4GALT4 NRP1 PIK3CB INTS6 SSNA1 GATAD2B PPIB PPP1R13B FERRY3 UHRF2 DCAKD KCNS2 ZNF644 NFIA
SKI TRIM11 UBE2G2 AK4 TUB YPEL4 POLR2G SIAH1 ROBO3 THAP11 FAM167A MBD2 SNRPD1 INTS10 H2AC25 STXBP5 TGFB2 GNAQ VPS13B MTA1 SERTM1 CHST15 ARHGAP20 PARP1 DOT1L
FRY CBFA2T3 WDR12 PKP2 LIN37 ST18 FAM117B ARPC1A CSTF3 SF3B2 MRPL53 CELF3 PABIR1 GDF1 DDN TM9SF3 SETD2 PALMD ARPC5 TPST1 SDCCAG8 NOTCH1 RNF182 MRI1 SLC29A4
FOXRED2 NPRL3 TMEM200A ATP6V1D GOLGA2 RPS7 SSU72 ADAMTS20 PHIP NUP62 PCCB MRPL30 DGKD C8orf34 EXOC4 CLK4 DCPS EXD2 ADNP PDZD8 RIMBP2 SYCE2 SLC6A15 DEUP1 THBS3
TRPM3 TRMT61A BORCS5 CSNK1A1 RAB2A MTERF4 CA12 SLC9A2 UBA2 EMG1 ACOT13 ASPHD2 GNG2 KCNIP2 RAB40B GPBP1 VSTM2B H2AC4 SEC14L2 SUSD4 NSMCE3 ITCH DGKG SIPA1L2 UBALD1
CDK9 GPR161 HSPA2 NFIX BOP1 KDM5B WBP11 FGF13 CD109 TARDBP CHRD EPN2 RECQL5 SMARCD2 PSPC1 SRI SMAD4 SPATA13 DENND2B LATS2 NEU1 MCU CLP1 KLK8 ARF3
CDON MED29 U2AF2 PCSK5 WDR77 ALAS1 PARP6 TMEM150C SKIC2 KDM4C EI24 CEMIP ZC3H11A MMD COMMD3 SLC16A7 PTCHD4 TCF20 COQ8A IP6K2 SSB CD8A DHRS7B RGS14 MAP2K4
FBXW4 TSPYL1 NCOA3 NUDT13 GSPT1 ZDHHC23 GRIN2B GTPBP1 GRIA1 ARAP2 CCDC43 PDIA3 PRRC1 CNIH2 FAM131A EIF3M NPTX1 WIPI2 PWWP2A PTPRO JPT1 NCAPD3 CTTNBP2NL HSF1 DKC1
OLFM4 PRICKLE2 MYO5B OGFRL1 NDUFAF3 FOXG1 KBTBD2 DSTYK RIC1 DNAJC14 CBL GATB HNRNPU RNF167 LONRF3 DDX18 DBN1 HNRNPM TIAM1 SYBU STARD13 BDNF RNF169 EZH1 P4HA1
PDPK1 PDS5A IST1 LMAN2L LHFPL2 MYLK3 RNF126 PI16 ENC1 KIAA0232 GBA2 ING4 HABP2 GABRR2 SPG21 EYA1 ARFGAP1 KCNQ3 WDR82 DIDO1 THPO PCDHGA5 BCL7A MTMR3 TRPS1
SETD3 ACOT2 FOXN2 NASP ZMYM4 NT5DC3 SYT7 OSTM1 PFAS IFT46 RAD52 EML5 KDM2A

Low expression (550):
DNAH14 TAS2R41 EPB41L3 FKBP6 MMP27 NCAPG FLYWCH2 GRIA4 PDE6D MT-ND3 OMG PAX7 RIMS2 NTRK2 RTL8B APC2 GOT1 GRM3 KCNT1 SORCS1 STXBP1 MICAL3 STMN2 GPR6 SPOCK2
MAP6 APP RAP1GDS1 SDF2 EFNA5 HOXD8 SLC30A9 ZNF595 DMAC2 FGF12 GAP43 LGMN CHD6 TBC1D4 RIPPLY3 RORC SCRN1 PODXL2 LOC81691 ASTN2 IGSF21 HIP1R PAIP2B ABCA2 HOXC6
VPS37A RASSF2 LRRC8A IFNAR1 CCDC81 BCAP31 BHMT2 ADAMTS4 CNTFR AANAT COL16A1 DENND2C ANKRD2 CDHR3 NDN APBB1 GARIN2 SCG5 SCAMP3 HGF RCAN2 CHRM2 CPE ART3 GFI1
FBXO3 CDH18 CLSTN3 REEP5 DMRT3 FLII SMPD1 UTRN TRAF5 TCF25 KIF5A FAM20C NTM NAP1L2 NSUN6 PTPRM HHATL ENPP2 TIFA MYH7 HSPA4L STMN3 PEX2 PLD1 TCEAL7
HAGHL ABCC12 IFT27 ARL2 DRC4 TMEM45A SIRT2 ITPR3 ALG14 HLX KAZN NDUFA6 HCRTR2 LIPE CADM4 P3H4 NAP1L5 GLB1L CDYL2 PTN SESN3 NHERF2 SLC12A1 C1orf146 SERPINE2
UBR4 LANCL1 DCT ATP6V1C1 PIK3C2B SLC16A5 FAM174C NDUFC2 MCF2 PRUNE2 TMEM94 PLB1 COL24A1 MMRN2 SCNN1G HSF4 MAPK6 SLX4IP IL36R HDAC11 OLIG2 RABAC1 CACNA2D2 SPOCK1 TPH1
RND1 CYP39A1 HABP4 CHGA FBXO2 COX6B1 PLLP RNF138 LAMP1 MARS1 LIPT1 SPMIP9 AIRE LRRC1 SLCO1B3 DPP4 YARS2 KIAA0513 PLK3 GHRL BSG CRISP2 ANK1 NTF4 PLP1
CASKIN2 ISG15 CDH7 SMC1B KIAA0930 ZDHHC19 GABRR1 SPDL1 CUL5 LY96 ADSS1 BMAL1 GABRA3 CER1 INSL6 CD48 VEGFB SRD5A2 RASA4 SLC25A3 XPNPEP2 ZDHHC12 FOXD2 TRPM2 HMGB4
HOXD9 TMEM163 GLRB MMP20 WHRN EIF4G2 ITGA2B CTSB ARHGDIG SULT4A1 OSER1 MACROH2A2 GNG11 EML1 SRGAP2 ATP6AP2 NUDT18 PPP3R2 ARHGEF15 CORO2A S100A6 ITGA10 TRIM66 CAMSAP3 LRRC27
WDFY3 TMEM185A SGSM1 SARS1 RESP18 ZNF208 UGP2 DDHD1 CA8 MEFV BLVRA SCP2D1 PTGER2 C4orf33 CHCHD10 NUDT7 FANCD2OS OGFOD3 EHF LITAF PLEKHB2 BRINP3 TAAR5 CDC42EP3 ANAPC2
DLST RBM19 FAM111A ANXA4 DUSP10 CUX2 PACC1 MTAP FNBP1 CCNO PIGZ CST9L ASB10 RHOG MRGPRX2 SLC25A11 ETFRF1 CRABP1 GABRQ KRT26 DLX1 ZNF385A SYCE1 COX6A1 SLC20A1
YDJC GOT1L1 VMO1 SLC13A1 VWA5B2 PIP4P1 SCN9A GRB7 ZNF639 FDPS BRSK1 PLK4 CATSPER2 ABCA3 ELAVL2 CPA6 TUBA1B SIK3 NOC3L WWOX ITGB4 SH2B2 SLC9A1 SLC40A1 SLC8A3
TACR3 ATP5MF BCL2 HS6ST2 UPK3B GRIP2 FAM219B TSPYL4 ATF4 FBXO44 ATP1B3 FKBP11 DYNLT5 MRGPRD TNFAIP3 GTF2IRD1 GPR156 SEMA3A NCOA7 SACK1E SMIM20 ARHGEF12 CNDP1 TTC39A DNAJC21
SFMBT2 SPATA16 RANGAP1 ALMS1 PAK1 SHC3 CNIH1 GPX4 GOLT1B ETNK2 VGF ELOVL1 VTA1 RALGDS DNAI7 PRPF4 DCAF12L2 PI4K2A BPGM KCNJ14 ABHD8 LOC728392 SLC12A3 LIMS1 TMEM41B
SACK1B IDO1 GIPC2 PAX8 OR4K1 CLDN7 NRSN2 ATP8B2 ENTPD8 MAGEB1 ESYT1 STK17B TEAD4 DRAM2 P2RY2 ACLY SAXO1 CSTF2 SLC16A3 DYNC1LI2 KIF1A LRP3 CTNNA3 UCN3 SCYL1
KANK4 FKBP2 LGR5 HOXA3 RRAGC GAS6 SYNGR1 NUDT4 ANKFN1 MYH14 PEX5L DSG3 KGD4 HACD4 TIMM22 NYNRIN BMX BBC3 ARRB1 TLX2 ORMDL2 ETHE1 HSPA5 YIF1A XIAP
ENTPD3 DAD1 MCRIP2 CEP170B LPIN1 CABCOCO1 ZNF516 OPRL1 MAP3K9 KLF7 PIDD1 MYOT TMEM63A CNGB3 CLCN6 PLCD4 OAS2 ADAM11 MAT1A TSC22D1 GPR174 DNMBP ESRRG FNDC11 SH2D1B
SPACA4 RNASE6 TMEM50B ZDHHC9 SH3BP5L LRRC49 CD1D MTBP DPP10 FHOD3 SERPINI1 PPP2R5B DBH SEZ6L2 TRAPPC4 BFSP1 APLN SNURF DYNLT4 DNAAF9 MCM9 GJD2 CFAP263 MYO10 KLHDC2
BNC2 MRM3 PIERCE1 TNFRSF8 EPM2A TSC22D4 SCGB3A2 CCL1 SOD1 SAMD4A ATXN2 ATP2A2 DUSP26 OTX1 TTLL1 PLCB4 BSCL2 EPHX3 PLCXD2 MAPT CPA4 RSAD1 DYNC1I1 PPWD1 DNLZ
ANGPT1 GBP6 EVL EEIG1 PKP1 TRIM50 LRRC26 UTS2 BTNL9 HES7 LCORL PDZD7 TCF21 RND3 ABTB1 GNPDA2 ARL4C GMNN SZRD1 MLANA NPFFR2 SLC4A3 KREMEN2 TIMM17A KDELR2
SYTL2 OR52L1 VEGFA NDUFB8 ENPP6 CTSV TMIGD1 RCN2 AGTR1 IER3 GPR55 SERPINA5 STAC2 SMAD7 HUS1 HNRNPR PFKP MEI1 UBAP2 MEST ABHD11 GEM DNAJB12 ELP3 APBB3
SLC7A10 DNAAF11 TPGS2 WNT3 SLC22A16 TMC2 ENTPD1 DPYS ECSCR AQP2 TMEM207 TMEM120B TFCP2 SHISAL2B NR5A1 NDUFS6 NFS1 SPP1 IRX3 GPX5 ITFG1 FGF6 THTPA MSLN SDR39U1
